# gestational diabetes

Organism: Homo sapiens
Source: DISEASES (Jensen lab), experiments channel; confidence from 1 to 5

A diabetes mellitus that manifests during pregnancy.

Genes annotated directly (3):
- MTNR1B (melatonin receptor 1B): confidence 2, TIGA
- FAT3 (FAT atypical cadherin 3): confidence 2, TIGA
- CDKAL1 (CDKAL1 threonylcarbamoyladenosine tRNA methylthiotransferase): confidence 2, TIGA

Genes annotated directly: confidence 1, TIGA (19):
ABCB11, ADCY5, CCND2, FGF23, FNDC4, G6PC2, GCKR, HACD2, IFT172, KRTCAP3, NOSTRIN, NRBP1, PCSK1, SEC22A, SPATA31H1, SPC25, TCF7L2, TIGAR, ZNF512

Identifier: DOID:11714
Synonyms: GDM; gestational diabetes mellitus; maternal gestational diabetes mellitus; Pregnancy-Induced Diabetes
Parent terms: is a Pregnancy Complications; is a diabetes mellitus
